Organism: Drosophila melanogaster
Source: FlyEnrichr library GO Cellular Component 2018
Set type: genes annotated to a Gene Ontology cellular component

Genes (93):
Acat1, Acat2, ACOX1, Acox3, Acox57D-d, Acox57D-p, Acsf2, Acsl, Agps, Agxt, Amacr, Best2, Cat, CatB, Ccs, CG10096, CG10097, CG11151, CG11737, CG12268, CG12355, CG1441, CG14893, CG17544, CG17560,
CG17562, CG17597, CG30427, CG31259, CG31454, CG34342, CG3589, CG4020, CG4586, CG4770, CG5065, CG5122, CG5265, CG6178, CG8303, CG8306, CG9577, CRAT, CROT, Daao1, Daao2, Dci, Dhrs4, FarO, Fis1,
Gnpat, Got1, Hacl, Hao, Hmgcl, Hsdl2, Ide, Idh, Idi, Lon, Marf1, Mdh1, Mfe2, Mtpalpha, Mul1, Mvk, Nos, Pex1, Pex10, Pex11, Pex11c, Pex12, Pex13, Pex14, Pex16,
Pex19, Pex2, Pex3, Pex5, Pex6, Pex7, Phyhd1, Pi3K59F, Pmvk, Prx5, puml, ScpX, Sgp, shi, Sod1, SPoCk, Uro, wat

Gene set: peroxisome (GO:0005777)
